# meiosis I/meiosis II transition

Organism: Schizosaccharomyces pombe
Source: Gene Ontology annotations
Aspect: biological process
Evidence codes: IMP mutant phenotype

The cell cycle process in which a cell progresses from meiosis I to meiosis II.

Genes annotated directly (1):
- mes1 (protein Mes1): involved in, IMP PMID:21389117

Identifier: GO:1990946
Parent terms: is a meiotic cell cycle phase transition
